lateral septal nucleus, dorsal part
Mus musculus (genes given as human orthologs), Harmonizome dataset Allen Brain Atlas Adult Mouse Brain Tissue Gene Expression Profiles

Set type: tissue
Association: gene-tissue associations by differential expression of gene across tissues
Measurement: gene expression by in situ hybridization

High expression (761):
COTL1 CLIC4 EPHX2 KIAA0753 GRK5 RERG GLP1R MAN1A1 PALMD NHS NMRK2 ADGRE5 DIAPH1 RHPN1 CLEC5A GRTP1 SMURF2 MYO5B TMED7 CSNK1G1 LRRFIP1 FGFBP1 ECI1 TCF12 SNTG1
MYO10 TRPC4 VWDE SOX2 IL18RAP THBS4 GNAI1 AGO3 EEIG1 MOV10L1 ZDHHC7 DOCK10 NALCN ING2 RIPOR2 DOCK4 MOB3B CARF BMP2K UTS2 TP53 CCND2 MATN2 TMEM131L TBK1
PEX7 COL15A1 ITM2C SLC8A1 UHRF2 GALNT16 CPNE8 CHST10 RAB23 TFE3 TSKU TRIO CIB1 CACNA2D2 SCARF1 TWF1 DGKG C1orf115 TPRKB TNFSF15 SSUH2 REV3L DLG3 NUDT22 NXPH2
SEMA5A SYT14 NSUN7 ZWILCH PTPN11 TRIM40 MET STPG4 E2F5 PIANP PPT1 PTPDC1 MORC1 CXCL6 ANO1 PARP4 NMRAL1 KCNG3 GHR REG4 ARHGAP25 TET2 SPNS2 RALYL SERINC5
H2AC4 ADAM12 PTCHD1 COL25A1 MDGA2 LMNB1 CRHR2 DRC9 ALPL GPALPP1 ANO2 AK7 LRATD1 FLNA WHRN RGS2 SLC35F1 TRHDE PCDHGB4 SYNJ2BP ZIC5 MRPL50 FAM3B SLC32A1 LPAR6
HUNK PLA2G4F TPX2 SNX5 KHDRBS1 UBE2B POSTN GPRASP3 CCDC157 CHD1 GABRG3 HEY1 MESP1 EGR4 ADGRB3 MC3R CDH8 GABPA TREM2 CUZD1 PNRC2 CACNA1E MFAP3 ZNF280C GANAB
VPS51 SPG21 CNNM2 CDKL3 EZR LPAR1 ADH1C ZMYM2 ADRA2A AQP8 ANKFN1 APOLD1 LTK EFNA4 P2RX1 NXN RIBC2 SULF2 SREBF1 ARID3B DBN1 PIDD1 SLC12A1 XPR1 BOK
NTF3 SNX7 C8orf58 ATP2B3 GPR155 ID4 ADAM10 SLC15A4 TPST1 DDX18 DLX6 ZNF595 SP8 INAVA USF1 QSOX2 RRM2 SST ARPC5 ALCAM CD84 PNOC DALRD3 OPHN1 EFS
NCAPG STAG2 RARRES2 ZIC2 FUT7 PITPNM3 CDH11 TGFB2 SLC37A1 CEMIP2 PTN NAB1 MAP3K1 AMD1 CFH NECAB2 FBXL13 B2M CLEC18B FRMPD4 LATS2 NEURL1 C1QTNF3 DOCK7 VLDLR
COX18 PRKCA SMIM5 ENPP1 FGF3 REG3A CHST2 GDF5 PDLIM7 COA8 ZNF205 COL9A3 FKBP1A PLOD1 MSH3 SRSF1 CXCR4 SSH1 C11orf87 N4BP3 CYLD PDE3A DGKB POLR1F PDE9A
RBFOX2 SIRT7 IDH2 CNIH2 MAJIN RELCH ACP7 TBPL1 ZDHHC17 SFT2D1 ABCA9 BCAP29 DLG2 SLC1A1 UNC79 TMEM39B NCOR2 POLK CLDN14 COL23A1 FRMD8 MUSK STYXL2 BCOR TASOR
RNPEP HOMER2 TKTL1 C10orf53 PIM3 EPHA3 RPS19BP1 HSBP1 MID2 PPM1E PTPN5 C20orf96 CXCL14 SLC25A42 NDNF EML3 OTX1 CACNG5 FNDC9 CDKL4 NRARP ASPM GBP3 AZI2 RHBDL3
GLT6D1 PRKG2 GPRC5A VAX1 SOWAHA IGDCC3 RBM45 RAVER1 WASF1 HPS1 ATP2B4 UGT8 RGS20 TTC21A RAB8B HS6ST2 CHKA DNALI1 MAK ZNF521 CFAP20 CCDC154 CEP89 LRRC71 EOMES
C1orf50 B3GAT1 GRIA1 SLC44A2 DAPP1 SMNDC1 PLAAT1 MCTP1 LZTS1 PTGER3 CFAP44 UCHL3 ANKRD39 PLCE1 PGAP1 UGT1A6 HS3ST2 CSN3 SLC35F4 CPA6 TTLL8 OPALIN TBL1X NIPSNAP2 SLC10A2
IZUMO1 DBI CFAP126 IGFBP1 ZFYVE26 CALML5 PLD5 UBALD1 MSRB3 LMOD3 IL17RE AP1M2 RLN1 CNNM1 BPGM GK HEXB RCHY1 PHACTR2 RNASEL NR1H4 TPO PPP1R14B CSRNP3 DTL
TK1 SAXO4 ACE2 SRSF3 ACTR3 SYT6 WNT16 SLC43A3 PCMTD2 PLEKHH2 HAO2 PCDHGB7 MGA NKAPD1 PRKCD RBM3 DXO PPP1R14C SERPINI2 CD7 SLC16A13 HTR2B RAB31 DDR2 NAAA
SLC50A1 HNRNPR CTSS GALNT13 HNRNPH3 CASD1 LRRC36 CHMP1B TMEM107 MITF LY9 MARS2 MLLT3 GSTM2 PCNA HDGFL3 SCN3B ZNF711 ZSWIM6 TCF3 SLC22A25 FER EBF3 GNAL GPR146
ODF1 TUT4 SMPDL3A PRLR EVA1C RBM12B CD300E KCNIP2 CACNG8 PCDHB1 WDR43 MOSPD2 ACACB TMEM245 DNAAF3 MZF1 PRC1 MAP3K21 LOC646862 THRB TBC1D14 LAMC3 PTPN2 TRPM3 ABR
SYT7 OR51I2 GRIP1 OSCP1 ULK4 PCNX3 ECRG4 ATRX C5 POLR1D USP19 CHIT1 STEAP1 AVPR1A AKNA NUP205 NEU3 TACR2 YLPM1 F5 SOX4 IFRD1 FBXW4 LMLN THRSP
SRSF9 CATSPERD CSN2 CCNA2 PAG1 CALHM5 LTBP1 GNB3 WDR26 HMGN1 MFRP LOC100506944 DSCAML1 ERI1 NAV2 SERPINE2 CFAP95 FAM216B NLGN1 LY6H UBE2U CD9 LCA5 CCDC187 MKRN2OS
MGMT IVNS1ABP CAP1 C6orf62 ENC1 ADCY5 BFSP2 EMC2 GABRA2 SHISA6 DTX3 SLC22A17 GNB4 MAP6D1 AJAP1 DLX2 C11orf96 PDZD8 TNIK GPATCH2L U2SURP WFDC2 MAPK15 CAVIN4 TRAIP
WTIP IFT140 HEATR1 NR0B2 MED14 RAI1 SRD5A2 SF3B2 C21orf91 RNF145 SPATA13 TXNDC2 SNAPC4 PRPF38A FAR1 MFGE8 MYCBPAP TMPRSS6 ARL4A GHDC SSPN UBXN10 MNX1 BBS1 RASAL2
GUF1 COG3 SGIP1 TTC14 MRTFA VPS4B AASS PRDM1 NOS3 MRGPRX3 HLTF LPXN IL4I1 NARS2 FZD7 AR TJAP1 CYTH2 ERGIC2 PPARA SLC30A5 CUL4A DYNLT4 RRM2B CFAP100
TPMT SLC35B4 AKAP7 CASP2 FREM2 ACVRL1 PNP GLOD4 MLF1 TSPAN15 GPR6 CXXC1 BAK1 DNAH2 PDGFC LGALS12 NTRK2 MAP3K19 GNA14 NOTCH2 TRIM45 NCKAP1 TSPAN7 IL40 NPAS2
CDHR4 ZMYM6 POLE4 TTC23L H2BC17 BRD1 KCNT1 USP35 DACH2 LINS1 STC2 SS18 WAC CPSF1 GLDC GFRA1 GPR153 PIP5K1B EVC2 HEATR6 GOLGA7 UBTF DLGAP5 CEP128 ADHFE1
SPATA18 FABP12 ZDHHC14 KAT6A ZIC1 SMPD3 FAP ARHGAP1 ITGA6 MSI1 PPIL6 DSCC1 NEURL2 CPSF6 FBXO48 AGPAT4 PWWP2B F13A1 GPR88 DECR1 XKR6 WDCP CYB5B EMX2 FZD4
AREL1 GADD45G TRANK1 XKR9 LRP4 PTPRH CFAP43 ANKRD11 USP18 TRAF3IP2 MAT2A FGFRL1 CBL CHAC1 SLC17A9 ELK4 ZNF502 MAGED1 SH2D5 KLHL21 KCTD12 GNG2 GPR141 DSG2 ARHGAP39
TMED1 PGLS ACAA2 SRPX2 PTH1R FTSJ3 CKAP2 GDPD2 TRERF1 SERAC1 YY1 PLEKHA3 OR6S1 ANKRD29 ADCYAP1R1 HTR1A DCHS1 MAPKBP1 REG3G HSF5 CLIC6 DNTT CAPSL DYNLRB2 DPP10
PTPRS ANTXR1 TARBP2 ADGRL3 ASCL1 TFPI2 SLC25A10 RNF186 APCS CCDC78 PPP1R12A RYR3 DICER1 AKAP14 TMTC2 PRDM16 PPP1R10 LRRK2 MTA2 FUBP3 TMEM126A GPRIN3 NAGPA STARD13 STXBP4
VCAM1 GNG5 RPS6KA2 TMEM212 PRKAR2B HES1 GFRA2 PRDM15 KLF13 PHF13 KLK8 NRP1 CHN2 LOC100652824 ACTA2 EDN1 SCN5A LTA4H METTL1 TIAM2 SYF2 CHST7 UTP14C TRAF1 FUBP1
UQCC6 CATSPERG GOT1L1 ZNF329 GALNT6 GAD1 CNMD DNAAF9 TAGAP LYPD1 SIX5

Low expression (655):
MRGPRX2, ACAP1, MARCHF2, MBNL3, UNC119, AOAH, CLTA, GPR157, SPZ1, MYPN, POU4F3, GARIN2, RTN2, FNDC10, RSRC1, GPR174, DEF6, EVPL, SELE, NDUFB3, DTX2, TAS2R39, TMEM147, LRRC75B, MPL,
OR10S1, GFRA4, LCN8, SCN1B, ZBP1, CIAPIN1, CCL19, FAM171A2, RIGI, SIRT5, EPHA2, ITK, RND1, TP63, SEC11C, SOX21, LYPLA2, YPEL5, CCDC22, CPN2, MRPS18B, PRMT7, OGG1, PTGDR2, RNASEH2A,
MRPL51, KLHL1, MYO5A, GAL3ST4, CSRNP1, BFAR, HSPB2, CDK5, CAMSAP1, UBAC1, APOC4, PDZK1, DQX1, ITPRID1, RNF222, GAS2, HMOX2, TEN1, TBXAS1, HAL, KLRG2, ABCF1, ATP6V1B1, GNAZ, SAMM50,
SPMIP3, FLT3, SNAP23, ZNF354C, NCAPH2, UTS2R, OR51F2, HAUS8, METTL6, EPB41L5, EXPH5, PRSS46P, ARSA, STXBP1, KREMEN2, SCGB1A1, PARP16, TXNDC15, OBSCN, SLC27A5, ADPGK, CSNK2B, C1orf116, KCNRG, EEA1,
RWDD3, ANKRD9, B3GALT4, GREB1, CSRP3, MAST4, EDN2, KATNIP, POLRMT, FSD2, CRLF1, STK35, FLII, GPR68, CYP2S1, ZNF106, SEPTIN9, EFCAB11, RBAK, TMEM202, C12orf42, SMPDL3B, DENR, SRP68, L2HGDH,
ZZEF1, PYCR1, ATP5MC1, CCDC8, RAP1GAP2, IRF9, STX1B, DTNBP1, GLIS2, GNG3, TSPAN9, TAX1BP1, HDAC10, SYNDIG1, MPZ, LPIN3, TIMM8A, YWHAH, HIPK4, PAX4, HDLBP, LRBA, MARCHF1, ULK1, GPS2,
FRMPD1, UBASH3B, ZNF770, LYRM1, KLHL31, UBR4, MOB2, F9, PRPF8, CLGN, TTN, ZFAND4, ZFAND1, ARSK, TRMT10B, OR4D5, SPRY1, RBKS, ARL4C, COMMD9, PDK3, RARA, NKAIN1, NEU2, CHRNA7,
TMEM14C, TTBK1, CTRB2, MTF1, SLC2A3, GGCT, CYB5R1, AKAP10, PMM1, NCK1, SLC35F6, ALLC, REEP6, FAAP24, ACTL7A, C6orf141, HYAL2, LIN28A, AP1M1, ADGRG2, TXNL4B, TFAP2B, FZD9, FSTL3, MYO1C,
LKAAEAR1, KASH5, RASSF5, HGSNAT, EFHD2, FBXL8, CCDC102A, CIZ1, JMJD4, BFSP1, NPFFR2, MRGPRF, NDUFA5, GHSR, HSPB6, PPP3R2, SFMBT2, PHF24, CCDC127, PROSER1, KCNC4, LRRC49, VWC2, ACP3, MRPS12,
SVIP, NLRP10, SLBP, RXFP4, SI, HPS6, SCEL, HAUS7, BCL2L12, PRR14L, HMGCLL1, CYP3A7, NAA10, ANKRD49, ALKBH2, APBB1, SPP2, SPON2, GIMAP1-GIMAP5, HOXC13, REN, AP4B1, ENO1, IKBKB, INTS9,
TMPRSS5, NDUFB8, CACNG1, SLC38A7, HDHD2, COX6B2, ADGRG3, UBLCP1, KRT6B, ARMC7, SLC25A53, SLC35H1, GALE, ZNF383, RNF170, CFAP119, BBOF1, SUSD1, CLRN1, ALKBH6, S1PR2, CCR7, SLC7A6OS, OFD1, ZNF777,
SIRT1, TRPC5, MYH3, PINX1, VSIG1, PRR5, KCNC2, SCX, ANAPC11, COQ10A, FAM168B, TSGA10IP, ROMO1, ZCCHC8, STMN3, CCS, CCDC186, CAMP, INVS, PSEN2, MCOLN1, ASIC1, CAVIN2, TMEM143, OLR1,
OVCH2, CBY3, LYNX1, CCDC82, UBE2E1, SPIRE2, CDK20, HAX1, SLC39A8, NUP42, ERBB2, IARS2, SH2D3C, WASHC4, COXFA4L2, MYH14, AIMP1, C1orf159, SKAP2, PLEK2, TTC4, EPM2A, NUDT9, NSUN5, IL2RG,
PRRG2, CIAO3, ABCC10, COPS9, CLASP1, CBFA2T2, SAMD4A, ZBTB24, ZNF18, ANKIB1, MAPK8IP2, PRMT3, MRPS25, SNRNP40, MOB1B, DUS1L, EFR3B, EXTL2, MRPL12, CCT8, SMIM19, UCK2, RBCK1, ZFHX4, AOC2,
NKRF, GNA12, PCTP, PGAP4, EDF1, RNF112, MRPL20, MAST1, NECTIN4, RPS6KA6, CEP250, FAT1, FAM47A, MECP2, ARHGAP9, FDXACB1, MSH4, TMEM60, POLE3, GBF1, TKTL2, CCDC136, SNAP91, TBC1D10B, FIMP1,
METRNL, AAAS, FBXL9P, OPTN, NUFIP2, CHCHD2, THNSL1, CHPF, RMND1, SIRT3, BCL7C, KIF26B, PMS2, SLC26A6, ASPRV1, GMDS, ADAMTSL4, ANAPC1, STAP2, POGLUT1, RALGAPA2, BRICD5, ICE2, TNK1, HIBCH,
SMG6, TGFBRAP1, CCKAR, PGBD1, IDE, ACSL6, EDEM2, TTC33, IDI1, ABCA5, STUB1, ARHGDIG, SPRYD4, LMAN2, DSE, DTX3L, REM1, FRY, ENSA, RNF185, CIAO1, RABGEF1, BBLN, MYBPH, LIFR,
AARS1, COASY, ASB13, RAB9B, KCNA3, DHTKD1, CCDC63, ZNF202, RNF130, COX10, IL9R, REEP2, ANKS6, RFX6, EARS2, CHCHD7, NOP53, TMEM150B, TRA2A, SHMT2, TFEC, ZBTB48, FEZ2, PRPH, FNIP2,
SLC10A6, RPH3AL, ZNF275, PNPO, MTMR3, WDR46, PI4K2B, AP1G1, GPR119, PEX10, TMED4, FANCE, UTP11, SLC9A8, LMX1A, VPS13B, ZNF606, IRAK4, MAFG, SMG5, KLC2, NUMA1, SMCR8, PEX14, WDR18,
PPIP5K2, PLCH2, DEXI, TNPO2, IP6K3, MOS, CACNA1C, KCNC1, ADAM33, OR9Q1, TTBK2, BEND6, COX17, WARS2, PRDM6, PTP4A2, OR11A1, EIF5A2, C3orf38, GDI2, WNT1, GFPT2, APBA1, SVOPL, TFDP2,
ABLIM2, PDGFA, DHCR7, EXD1, MIEF1, PPM1L, GTF2F2, PDRG1, SLC47A1, ICAM4, SASH3, KIF3B, CLEC12B, CALU, LRWD1, ALKBH4, ERCC6L2, DFFA, HAUS3, LHFPL6, CSNK1G2, RBM8A, EIF2B2, LRRC39, LYSMD2,
GNB5, NSL1, SPOCK1, TTC23, LNX1, GUCA1B, LEFTY1, ABHD16A, MIF, STC1, SCN4A, PAN2, VARS2, TASL, HORMAD2, SYT13, DENND4B, DDT, NOL3, PFDN2, COLGALT2, NDRG3, CTNND2, ATP4A, SRP54,
WNT10B, SSTR3, RASSF1, ZCCHC2, CAD, ZNF438, C1QL4, YIF1B, LRRC27, SKAP1, EPO, TRAK1, DOCK9, FASN, ALOX5, GLRX, PEPD, BRAT1, CLN8, TRPA1, BCL9L, ADM, GCM1, SLC29A2, EPHB4,
PIGT, C1orf216, HNRNPH2, IFNG, CIT, ABLIM1, ACKR3, ARMH4, SLC7A2, GFM2, CYTL1, TIGAR, MTA3, OPA3, AP4E1, FBXO40, PCBD1, PCDHAC1, DCPS, SLC52A2, MANEA, MKNK2, LYSET, ERCC4, DNAJC16,
A1CF, ALKBH5, NDUFA2, MRGPRX1, MUCL3, BICD2, VAMP1, GOLGA1, FOXI2, TNFRSF18, NOX3, OR4B1, SLC24A2, CRBN, IL17F, HAS3, SARS2, WDSUB1, ANKRD26, FAM199X, PWWP3B, DNAJC27, SMIM20, BAX, LYG1,
GPR61, ITSN2, TCERG1, GCGR, ARHGAP15, FH, TXK, ZFYVE9, DDI2, TERB1, MRPL13, HLCS, FHL5, PAGR1, LY6E, ASGR1, PAH, CXCL16, PPP4R1, DNAAF2, CAPN3, GFY, PCP2, ATMIN, SEPTIN1,
DOK4, TRIM72, RRP12, FNDC4, YRDC
